Organism: Mus musculus
Source: Gene Ontology annotations
Aspect: biological process
Further genes annotated only to more specific terms: 1025
Evidence codes: IDA direct assay; IEA electronic annotation; IMP mutant phenotype; ISO sequence orthology

Genes annotated directly (10):
- Abcg1 (ATP binding cassette subfamily G member 1): involved in, IEA; ISO
- Cd36 (CD36 molecule): involved in, IDA PMID:21610069; ISO
- Col6a1 (collagen, type VI, alpha 1): acts upstream of or within, IMP PMID:23437220
- Fabp1 (fatty acid binding protein 1, liver): acts upstream of or within, IMP (has input oleoyl ethanolamide) PMID:22327204
- Lipa (lipase A, lysosomal acid type): acts upstream of or within, IMP PMID:29599133
- Ntsr1 (neurotensin receptor 1): involved in, ISO; IEA
- Pcna (proliferating cell nuclear antigen): involved in, ISO; IEA
- Pparg (peroxisome proliferator activated receptor gamma): involved in, IDA PMID:9568715
- Stk11 (serine/threonine kinase 11): involved in, ISO
- Vps4b (vacuolar protein sorting 4B): involved in, IEA; ISO

Genes annotated directly: involved in, IEA (18):
- Pck1 (phosphoenolpyruvate carboxykinase 1, cytosolic)
- Tgfbr1 (transforming growth factor, beta receptor I)
- Tbxa2r (thromboxane A2 receptor)
- Ptger2 (prostaglandin E receptor 2 (subtype EP2))
- Ptger3 (prostaglandin E receptor 3 (subtype EP3))
- Ptger1 (prostaglandin E receptor 1 (subtype EP1))
- Ca3 (carbonic anhydrase 3)
- Ptgir (prostaglandin I receptor (IP))
- Ptgfr (prostaglandin F receptor)
- Ptger4 (prostaglandin E receptor 4 (subtype EP4))
- Pdx1 (pancreatic and duodenal homeobox 1)
- Nkx3-1 (NK3 homeobox 1)
- Gata2 (GATA binding protein 2)
- Ptgdr (prostaglandin D receptor)
- Srebf1 (sterol regulatory element binding transcription factor 1)
- Slco1b2 (solute carrier organic anion transporter family, member 1b2)
- Insig2 (insulin induced gene 2)
- Tgfbr2 (transforming growth factor, beta receptor II)

GO term: response to lipid
Any process that results in a change in state or activity of a cell or an organism (in terms of movement, secretion, enzyme production, gene expression, etc.) as a result of a lipid stimulus.
Identifier: GO:0033993
Parent terms: is a response to chemical
Child terms with annotated genes: response to lipid hydroperoxide (2); response to estradiol (119); response to lipopolysaccharide (419); response to retinoic acid (110); response to vitamin A (14); response to vitamin D (29); response to testosterone (44); response to triglyceride (4); response to prostaglandin (35); response to sterol (32); response to steroid hormone (292); response to fatty acid (67); cellular response to lipid (693); response to ceramide (1); response to bile acid (7); response to dehydroepiandrosterone (3); response to 2-O-acetyl-1-O-hexadecyl-sn-glycero-3-phosphocholine (1); response to forskolin (33); response to 1-oleoyl-sn-glycerol 3-phosphate (2); response to phorbol 13-acetate 12-myristate (19); response to diterpene (1); response to astaxanthin (1); response to phosphatidylethanolamine (1); response to triterpenoid (1)
